# regulation of neuron differentiation

Organism: Xenopus laevis
Source: Gene Ontology annotations
Aspect: biological process
Evidence codes: IMP mutant phenotype; ISS sequence or structural similarity

Any process that modulates the frequency, rate or extent of neuron differentiation.

Genes annotated directly (3):
- hesx1.L (HESX homeobox 1 L homeolog): acts upstream of or within, IMP PMID:10498686
- id2.L (inhibitor of DNA binding 2 L homeolog): acts upstream of negative effect, ISS
- id2.S (inhibitor of DNA binding 2 S homeolog): acts upstream of negative effect, ISS

Further genes annotated to more specific terms (21):
ascl1.L, bmp7.L, bmp7.S, brinp1.L, brinp1.S, brinp2.L, brinp2.S, brinp3.L, brinp3.S, impact.L, irx1.L, irx2.L, irx3.L, lmo4.2.L, lmo4.2.S, mturn.S, pak3.L, rest.L, rest.S, tcf12.L, tcf3.L

Identifier: GO:0045664
Parent terms: is a regulation of cell differentiation
Regulates: regulates neuron differentiation
Child terms with annotated genes: negative regulation of neuron differentiation (7); positive regulation of neuron differentiation (17)
